# CEFOTETAN

Organism: Homo sapiens
Source: DGIdb

Targets (9):
- APOBEC3A (apolipoprotein B mRNA editing enzyme catalytic subunit 3A): DTC
- APOBEC3G (apolipoprotein B mRNA editing enzyme catalytic subunit 3G): DTC
- BAZ2B (bromodomain adjacent to zinc finger domain 2B): DTC
- EHMT2 (euchromatic histone lysine methyltransferase 2): DTC
- KDM4A (lysine demethylase 4A): DTC
- L3MBTL1 (L3MBTL histone methyl-lysine binding protein 1): DTC
- POLH (DNA polymerase eta): DTC
- POLI (DNA polymerase iota): DTC
- POLK (DNA polymerase kappa): DTC
